pyrogallol TTD 00010426
Homo sapiens, Enrichr library DSigDB

Set type: genes related to a drug: targets, kinase assay hits, perturbation signatures and literature links
Resource: http://tanlab.ucdenver.edu/DSigDB/DSigDBv1.0/

Genes (23):
APOBEC3A, EHMT2, POLK, RECQL, NFE2L2, MCL1, AHR, APEX1, CBFB, VDR, ALOX5, CXCL8, ALDH1A1, ALOX15, GFER, HPGD, PLA2G7, ESR1, TDP1, RUNX1, ALB, HSD17B10, GSTO1
